Set: PMC5685770 F2
Species: Homo sapiens
Database: Enrichr library PFOCR Pathways 2023
Study: PMC5685770
Set type: genes read from a pathway figure of a published paper
Resource: https://pfocr.wikipathways.org/

Genes (9):
APC, CDC20, CDC25A, CDH1, CDK1, CDK2, CDK4, CDK6, CKS1B
